Type I hemidesmosome assembly
Rattus norvegicus, Reactome, Enrichment Map gene sets

Identifier: 10185581
Note: members projected from human orthologs

Genes (7):
- Col17a1 (collagen type XVII alpha 1 chain)
- Dst (dystonin)
- Cd151 (CD151 molecule (Raph blood group))
- Itgb4 (integrin subunit beta 4)
- Plec (plectin)
- Megf6 (multiple EGF-like-domains 6)
- Itga6 (integrin subunit alpha 6)
